# JNJ 16259685

Organism: Homo sapiens
Source: Probes & Drugs

Targets (5):
- GRM1 (glutamate metabotropic receptor 1): biochemical pActivity 9.09
- SMN1 (survival of motor neuron 1, telomeric): biochemical pActivity 4.9
- TP53 (tumor protein p53): biochemical pActivity 5.0
- CYP3A4 (cytochrome P450 family 3 subfamily A member 4): biochemical pActivity 5.3
- MAPK1 (mitogen-activated protein kinase 1): biochemical pActivity 4.4
